EGR2 (early growth response 2) (part 6 of 7)
Homo sapiens, UniBind robust binding sites

Method: ChIP-seq peaks with a well-placed motif match, within 1000 bases of a transcription start site; from most of the collection's experiments

Genes with a site, most supported first, continued:
RHBDL2 AKIRIN1 NDUFS5 BMP8A AL035404.2 TRIT1 MYCL ZNF684 GUCA2B FOXJ3 CCDC30 ERMAP SVBP ENSG00000288955 TMEM125 MIR6734 PTPRF KDM4A ENSG00000284989 LOC101929609 ATP6V0B ENSG00000285649 TMEM53 ARMH1 RNU5E-6P
EIF2B3 MMACHC CCDC163 RAD54L ATPAF1 CYP4A11 CYP4A27P CYP4A22 TAL1 FOXD2 ENSG00000225028 TTC39A-AS1 AL050343.2 RPL9P12 ENSG00000213735 ENSG00000237663 ORC1 PRPF38A ZYG11A ECHDC2 ENSG00000230953 CPT2 MAGOH MAGOH-DT ENSG00000230138
ENSG00000288527 IFT25 LDLRAD1 ACOT11 AL590093.1 TTC4 ENSG00000260971 NFIA-AS1 TM2D1 KANK4 ALG6 ROR1 AL357078.2 ENSG00000290094 ENSG00000248458 DIRAS3 ARL5AP3 DEPDC1 DEPDC1-AS1 CTH LRRC53 CRYZ TYW3 ST6GALNAC3 ST6GALNAC5
PIGK ENSG00000289212 USP33 FUBP1 PTGFR ENSG00000233008 ENSG00000240520 RPF1 ENSG00000289881 DNAI3 ENSG00000280099 AC092807.2 CCN1 ENSG00000286758 GBP6 ENSG00000272931 BRDT EPHX4 ENSG00000289483 AC104836.1 RPAP2 GLMN RPL5 MIR760 MTCO3P21
MTND3P21 ALG14 TLCD4-RWDD3 MIR137HG MIR137 MIR2682 SNX7 ENSG00000280040 AGL DBT ENSG00000230287 DPH5 DPH5-DT ENSG00000225938 OLFM3 COL11A1 ENSG00000289612 VAV3 VAV3-AS1 ENSG00000226822 SLC25A24 AL359258.2 ENSG00000280186 CLCC1 CELSR2
GNAI3 ENSG00000290117 AL355310.1 MIR197 KCNC4-DT ENSG00000273373 CIMAP3 WDR77 ATP5PB LINC01750 WNT2B AL354760.1 MRPL53P1 RHOC RPS15P1 MTND5P20 SYT6 LOC100421116 CSDE1 SYCP1 ENSG00000274468 MAB21L3 IGSF3 MIR320B1 WDR3
GDAP2 TBX15 LOC105378933 AL139420.2 AL359915.1 LINC01780 PHGDH ZNF697 ENSG00000223804 ENSG00000290569 RNVU1-4 RNVU1-2A RNVU1-14 AC245014.3 AC239860.4 MIR6736 ANKRD35 LIX1L AC243547.2 HJV NOTCH2NLA ENSG00000287978 ENSG00000291242 CHD1L GPHRB
RNVU1-22 ENSG00000280649 RNVU1-27 ENSG00000274265 ENSG00000289614 ENSG00000286185 NOTCH2NLC SV2A SF3B4 RNU2-17P RN7SL600P GOLPH3L RNU6-1309P PRUNE1 MINDY1 C1orf56 ENSG00000289288 TIPE2 LYSMD1 ENSG00000163156 TMOD4 PIP5K1A SELENBP1 TUFT1 AL365436.2
RPS10P6 MRPL9 OAZ3 THEM4 CRCT1 S100A6 S100A4 S100A3 CREB3L4 KCNN3 PBXIP1 CKS1B MIR4258 ENSG00000289103 EFNA1 TRIM46 SCAMP3 FDPS RNU6-1297P KHDC4 ARHGEF2-AS2 LAMTOR2 SLC25A44 TMEM79 SMG5
NAXE NES AL590666.4 LINC02772 LINC01704 AIM2 VSIG8 DCAF8 PEX19 AL121985.1 ENSG00000232879 ENSG00000228917 DEDD USP21 AL590714.1 APOA2 PCP4L1 MPZ HSPA6 FCRLB CCDC190 PBX1-AS1 AL596087.3 ENSG00000272205 AL359962.1
AL031275.1 CCDC181 SELL KIFAP3 NTMT2 GORAB GORAB-AS1 ENSG00000260990 RALGPS2 ENSG00000273062 LOC124900429 ENSG00000231564 SOAT1 ENSG00000229407 TOR1AIP2 CACNA1E NMNAT2 ENSG00000289099 COLGALT2 RNU7-13P GS1-204I12.4 HMCN1 BRINP3 BRINP3-DT KCNT2
LINC00862 KIF14 LOC101929305 TNNI1 PHLDA3 MIR5191 LMOD1 ARL8A UBE2T PPP1R12B RABIF ADIPOR1 BTG2 BTG2-DT PRELP ZC3H11A ZBED6 SOX13 AL592146.2 RPL21P19 ENSG00000226330 NFASC NUAK2 LEMD1 LEMD1-DT
RUMY1 SRGAP2 MIR6769B IL24 CD55 CR1 CR1L CD46P1 AL606753.2 C1orf74 IRF6 ENSG00000289700 KCNH1 ENSG00000234233 TRAF5 LINC00467 ENSG00000287033 SNX25P1 AL356310.1 LPGAT1 LPGAT1-AS1 ENSG00000237980 AC011700.1 PTPN14 RRP15
EPRS1 ENSG00000270708 ENSG00000221571 DUSP10 DISP1 RNU6-1248P AC138393.3 LBR ENSG00000289602 EPHX1 LEFTY2 MIXL1 ENSG00000275406 ENSG00000287627 ITPKB LOC124904530 AL353689.2 ENSG00000224834 ENSG00000227711 ARF1 C1orf35 GJC2 AL139288.1 RNA5S6 RNA5S11
RNU6-180P NUP133 ENSG00000223635 LOC124904542 TRIM67 SPRTN EXOC8 SIPA1L2 LINC01744 ENSG00000289305 TARBP1 IRF2BP2 RBM34 ENSG00000289114 LOC124904559 NID1 EDARADD HEATR1 ACTN2 RYR2 CHRM3-AS2 TUBB8P6 ENSG00000289055 DESI2 SMYD3
ENSG00000286747 ZNF496-DT ENSG00000289728 ZNF692 ZNF692-DT ZMYND11 ENSG00000233021 LARP4B-DT PITRM1-AS1 ENSG00000288566 ENSG00000289994 KLF6 ENSG00000288755 RNU6-163P ENSG00000287023 CALML3 ENSG00000205488 AL732437.1 RBM17 PRKCQ PRKCQ-AS1 GATA3-AS1 AL390835.1 LINC00710 USP6NL-AS1
SEC61A2 MCM10 PHYH FAM171A1 ITGA8 MINDY3 AL450384.1 MIR1915HG SKIDA1 AL513128.3 PTF1A LINC01516 GPR158-AS1 MYO3A LOC101929073 RAB18 AL390866.1 LINC00837 JCAD ZEB1 RPS4XP11 CCDC7 ENSG00000286409 ENSG00000233387 ENSG00000226386
ENSG00000213724 FZD8 ZNF37A ENSG00000283930 ZNF37BP ENSG00000230555 RNU7-193P RASSF4 TMEM72-AS1 AL353801.3 ZNF22-AS1 ZNF22 CUBNP2 LOC102724323 PARGP1 TIMM23 GDF10 RNA5SP312 AC245041.2 ENSG00000233665 VSTM4 CHAT FAM21EP WASHC2A WASHC2EP
AC022537.1 DKK1 PRKG1-AS1 ZWINT LOC124902546 FAM13C ANK3 ENSG00000254271 AC067751.1 EGR2 NRBF2 REEP3 ENSG00000228065 RPL26P29 SLC25A16 ENSG00000213025 ENSG00000214875 SUPV3L1 LOC101928994 TACR2 TSPAN15 MACROH2A2 AIFM2 EIF4EBP2 ADAMTS14
ENSG00000289592 MCU ENSG00000280166 DNAJC9 DNAJC9-AS1 MRPS16 ENSG00000227540 USP54 SYNPO2L SEC24C LOC124902453 DUSP13B COMTD1 RNA5SP321 AL391421.1 AL583852.1 AL356753.1 ZMIZ1 SFTPA2 NUTM2B-AS1 LOC642361 AL512662.2 TMEM254 ENSG00000230091 ANXA11
NRG3 AL096706.1 GHITM LINC00858 ENSG00000279910 BMPR1A AC067750.1 KLLN MLDHR LOC105378415 ACTA2-AS1 IFIT5 SLC16A12 TNKS2 TNKS2-DT FGFBP3-AS1 IDE KIF11 ENSG00000225118 AL358613.2 SLC35G1 PLCE1 NOC3L AL157834.1 ZNF518A
AC021037.1 TLL2 LOC112268065 AL355490.2 HOGA1 ENSG00000249967 MORN4 PYROXD2 DNMBP-AS1 AL133215.3 PDZD7 LBX1 ENSG00000229629 ELOVL3 NFKB2 MIR146B C10orf95 SLC68A1 CYP17A1 BORCS7 ENSG00000270316 AL358790.1 AS3MT CNNM2 LOC107984265
ENSG00000229256 ENSG00000234699 NEURL1 NEURL1-AS1 SLK RN7SL524P SORCS1 SMNDC1 DUSP5 ZDHHC6 VTI1A LOC101927692 LINC02626 GFRA1 LOC107984273 MIR3663 KCNK18 FAM204A LINC00867 GRK5 RN7SL846P PLEKHA1 HTRA1 ENSG00000285955 PSTK
BUB3 LINC02641 LHPP ABRAXAS2 MGMT EBF3 JAKMIP3 ENSG00000235010 LINC02870 INPP5A NKX6-2 ENSG00000232903 LINC01168 UTF1 VENTX AL592071.1 FUOM ENSG00000254536 CYP2E1 PGGHG AC136475.3 IFITM5 ENSG00000251661 ANO9 PTDSS2
LMNTD2-AS1 MIR210 MIR210HG PHRF1 GATD1-DT CEND1 POLR2L TSPAN4 ENSG00000198788 TOLLIP TOLLIP-DT ENSG00000287935 KRTAP5-AS1 ENSG00000250644 LSP1 TNNT3 INS TH ASCL2 CD81-AS1 TSSC4 AC124057.1 CDKN1C CARS1 AC108448.3
ZNF195 TRPC2 NUP98 PGAP2 TRIM6 TRIM6-TRIM34 TRIM5 RRP8 ILK AC091564.2 AC091564.6 TPP1 DCHS1 SYT9 RIC3 RIC3-DT NRIP3 SCUBE2 SWAP70 SBF2-AS1 LINC02709 RNF141 IRAG1-AS1 LOC101928053 KC877392.1
PARVA AC009806.1 LINC00958 LINC02683 ENSG00000290957 RPS13 AC124798.1 TPH1 UEVLD ENSG00000279837 NAV2 HTATIP2 LGR4 KCNA4 ARL14EP ARL14EP-DT ENSG00000281880 ENSG00000285283 RCN1 PRRG4 C11orf91 ABTB2 EHF PDHX APIP
PAMR1 COMMD9 AC009656.1 IFTAP RAG2 LRRC4C ALKBH3 ENSG00000246250 ALKBH3-AS1 AC087521.3 CD82-AS1 TSPAN18 PRDM11 LINC02716 ATG13 HARBI1 PACSIN3 ACP2 CELF1 KF459542.1 MTCH2 FNBP4 PTPRJ MIR3161 PANK3P1
APLNR AP000781.1 TIMM10 UBE2L6 CTNND1 ENSG00000254799 STX3 AP000640.1 MRPL16 CCDC86 AP000777.2 ZP1 PRPF19 ENSG00000257052 TMEM109 TMEM109-DT SAXO4 LRRC10B MIR4488 MYRF MIR6746 INTS5 LRRN4CL GNG3 HNRNPUL2
HNRNPUL2-BSCL2 ZBTB3 RNU2-2 CHRM1-AS1 ZFTA ENSG00000256280 OTUB1 FERMT3 PLCB3 CATSPERZ AP005273.2 SLC22A11 CDC42BPG EHD1 PPP2R5B GPHA2 BATF2 SAC3D1 VPS51 ENSG00000278952 MRPL49 FAU DPF2 ENSG00000290057 ENSG00000278050
ENSG00000275948 AP000769.6 ENSG00000279243 ENSG00000290061 MASCRNA TALAM1 ZNRD2 ENSG00000260233 RN7SL309P SART1 AP001107.2 B4GAT1 B4GAT1-DT AP001107.5 DPP3 ENSG00000255517 BBS1 RHOD AP003419.2 CLCF1 ENSG00000256514 AP003419.3 RAD9A CARNS1 NDUFV1
NDUFV1-DT NUDT8 ALDH3B2 LRP5 TPCN2 AP003555.2 LINC02753 SHANK2-AS1 NADSYN1 FAM86C1P ENSG00000291186 ANAPC15 MIR139 MIR4692 ATG16L2 ENSG00000256347 PLEKHB1 ENSG00000256898 KCNE3 POLD3 MAP6 MOGAT2 LRRC32 ACER3 AP002812.3
AP003086.1 GAB2 MIR5579 FAM181B DDIAS ENSG00000269939 CCDC90B ENSG00000255234 CCDC89 CCDC83 ENSG00000279742 PRSS23 TMEM135 GRM5 NAALAD2 SMCO4 MED17 PANX1 MRE11 ANKRD49 CEP126 CFAP300 BIRC2 ENSG00000288833 DYNC2H1
ACAT1 AP002433.1 NPAT ATM ZC3H12C POU2AF3 POU2AF1 RNA5SP351 DLAT PIH1D2 NKAPD1 ENSG00000254638 PTS LINC02762 ENSG00000288070 ZW10 HTR3A REXO2 ENSG00000257087 ENSG00000236437 APOA5 TAGLN PCSK7 RNF214 DSCAML1
UBE4A ATP5MG AP001267.1 ENSG00000285827 ARCN1 PHLDB1 DDX6 AP004609.3 UPK2 CENATAC ENSG00000255121 VPS11 LOC124902769 ENSG00000245385 THY1 ENSG00000255377 NECTIN1-AS1 AP001360.1 POU2F3 ENSG00000271022 MIR100HG UBASH3B PANX3 ESAM ESAM-AS1
AP001007.2 LOC403312 EI24 AP000821.1 AP001893.3 ENSG00000289398 LINC01395 APLP2 ADAMTS8 ENSG00000236616 NTM ADIPOR2 ENSG00000256837 ENSG00000256030 ITFG2 ENSG00000258325 ENSG00000289980 ENSG00000290204 PRMT8 FERRY3 RAD51AP1 DYRK4 GALNT8 GAU1 KCNA5
ANO2 PLEKHG6 RN7SL391P LTBR TAPBPL CD27-AS1 VAMP1 NOP2 LPAR5 PTMS RN7SL380P U47924.2 EMG1 PHB2 ENSG00000290146 C1S CLSTN3 ENSG00000290484 ENSG00000284687 LINC00937 ENSG00000284673 A2ML1 M6PR LINC00612 A2M-AS1
A2M CLEC2B LINC02470 ENSG00000256155 KLRK1-AS1 PRH2 SMIM10L1 AC134349.1 ETV6 BCL2L14 ENSG00000198134 MIR1244-4 MANSC1 AC007619.1 GPR19 AC008115.1 APOLD1 GPRC5D-AS1 WBP11 C12orf60 MGP PTPRO STRAP DERA RECQL
GOLT1B ST8SIA1 AC019209.1 ITPR2 AC009511.1 ENSG00000256378 AC022079.2 ERGIC2 FLJ13224 RESF1 ENSG00000255760 YARS2 AC087588.3 SYT10 RNA5SP358 SLC2A13 ENSG00000257680 PDZRN4 ZCRB1 TWF1 AC025031.4 ENDOU HDAC7 TMEM106C ENSG00000279840
CCDC184 ENSG00000279875 ENSG00000269514 KANSL2 ADCY6 ADCY6-DT RND1 DDN-AS1 RHEBL1 DHH-AS1 TROAP-AS1 AC020612.4 AC020612.3 RNU6-834P ENSG00000258284 FMNL3 LINC02395 ASIC1 COX14 AC074032.1 FAM186A LARP4 DIP2B RNU6-1273P LETMD1
ACVRL1 SMIM41 ENSG00000257137 LINC00592 KRT7-AS ENSG00000257830 KRT6A KRT5 KRT73-AS1 KRT1 AC055716.3 KRT79 ENSG00000257389 KRT8 LOC122455340 PFDN5 ENSG00000288663 NPFF ENSG00000251151 ENSG00000273049 MIR196A2 HOXC-AS2 ENSG00000273046 HOXC5 LINC03234
ENSG00000250432 LINC02381 SMUG1 CBX5 HNRNPA1 ENSG00000289154 COPZ1 ITGA5 DCD AC027287.2 NEUROD4 RAB5B SUOX RPS26 AC034102.3 PA2G4 ZC3H10 AC034102.7 NABP2 ENSG00000144785 CNPY2 RBMS2 ATP5F1B SNORD59A ACKR5
MIR1228 INHBE GLI1 DDIT3 LOC128125814 SLC26A10P MIR6759 MARCHF9 AC025165.5 AVIL LINC03235 TAFA2 MIRLET7I LINC01465 AVPR1A ENSG00000279444 RXYLT1-AS1 AC135279.4 RASSF3-AS1 ENSG00000255866 RPL21P18 ENSG00000225422 SAXO6 ENSG00000257289 ENSG00000257818
YEATS4 CCT2 LGR5 TSPAN8 KCNC2 GLIPR1L2 KRR1 ENSG00000258090 AC124784.1 ENSG00000257191 RNA5SP363 DUSP6 POC1B-GALNT4 BTG1 ENSG00000245904 ENSG00000257345 AC138123.1 UBE2N MRPL42 ENSG00000283422 ELK3 NEDD1 RNU4-41P LINC02453 RN7SL176P
ANO4 AC063947.1 SLC5A8 ENSG00000257514 ENSG00000258230 GNPTAB LINC00485 ENSG00000257994 AC089983.2 TXNRD1 CHST11 APPL2 AC078874.1 NUAK1 ENSG00000289344 PWP1 PRDM4 ASCL4 ENSG00000257129 WSCD2 FICD LINC01498 SSH1 USP30 UNG
TRPV4 MIR4497 GLTP AC007834.1 ANKRD13A ENSG00000280426 PPTC7 ENSG00000279925 VHRT BRAP ACAD10 OAS3 RPS15AP32 DTX1 SDSL RBM19 RN7SKP216 AC078880.2 MED13L ENSG00000258018 RPL21P105 HRK CIT ENSG00000255575 RPLP0
PXN-AS1 MSI1 ENSG00000286493 C12orf43 AC069209.1 AC069209.2 RHOF SETD1B LINC01089 DIABLO CLIP1 ENSG00000280138 ENSG00000280120 MPHOSPH9 MTRFR RNA5SP375 TMED2 ENSG00000247373 DNAH10 AC068790.4 ENSG00000178882 NCOR2 ENSG00000279334 LOC124903045 SCARB1
MIR5188 DHX37 BRI3BP STX2 ENSG00000222438 ENSG00000279455 MMP17 AC131009.2 GALNT9 ENSG00000278872 AC148476.1 AC079031.1 AC131212.1 ENSG00000280311 ENSG00000256108 ANKLE2 RNU4ATAC12P ZNF268 ENSG00000242756 GJB2 CRYL1 IL17D AL161772.1 XPO4 SAP18
LOC124900339 ENSG00000225777 MTCO3P2 C1QTNF9B MIR2276 LSP1P1 ENSG00000276958 SHISA2 GSX1 ENSG00000261485 AL353648.1 N4BP2L2 KL MAB21L1 FREM2 ENSG00000215483 FOXO1 MRPS31 ENOX1 AL162713.1 CCDC122 LACC1 ENSG00000226519 SMIM2-AS1 ENSG00000277831
ENSG00000280357 ENSG00000225727 TSC22D1-AS1 AL138963.4 SUCLA2-AS1 MED4 ITM2B ENSG00000176882 ST13P4 ENSG00000186047 RNASEH2B ENSG00000233672 GUCY1B2 ENSG00000279677 MRPS31P5 ENSG00000223815 DIAPH3 AL353660.1 ENSG00000118903 EDNRB OBI1-AS1 RBM26-AS1 GPC5 GPC6 ENSG00000289878
CLDN10 AL356580.1 ENSG00000260992 RN7SKP9 AL355338.1 ZIC2 ARGLU1 ENSG00000272274 ENSG00000279965 SOX1-OT TFDP1 ANG RNASE4 ENSG00000259171 SLC39A2 LOC101929718 AL161668.2 RNASE13 HNRNPC TRAV41 TRAJ30 TRAJ29 TRAJ24 TRAJ23 TRAJ22
TRAJ21 TRAJ8 TRAJ7 MRPL52 PRMT5 PRMT5-DT HAUS4 MIR4707 LOC105370705 PPP1R3E NGDN AP1G2-AS1 JPH4 DHRS4L2 DHRS4L1 TINF2 ENSG00000289979 LTB4R2 CBLN3 RNU6-1234P PRKD1 ENSG00000287142 G2E3 HEATR5A HEATR5A-DT
DTD2 ENSG00000203546 NUBPL ENSG00000257155 ENSG00000258474 EGLN3 PPP2R3C PRORP ENSG00000258790 PSMA6 RALGAPA1 LINC00609 MBIP AL132857.1 MIPOL1 ENSG00000289903 SSTR1 SEC23A SEC23A-AS1 GEMIN2 ENSG00000258671 LRFN5 FKBP3 MDGA2 LRR1
ENSG00000258568 KLHDC1 ENSG00000214900 TMX1 CGRRF1 ENSG00000285774 FBXO34 FBXO34-AS1 ENSG00000258592 NAA30 ARID4A PSMA3-AS1 TOMM20L ENSG00000258658 LRRC9 AL133299.1 TRMT5 SLC38A6 ENSG00000186369 AL390816.2 RHOJ LOC124903437 SGPP1 SYNE2 AL122035.2
HSPA2-AS1 ATP6V1D EIF2S1 TMEM229B RAD51B AL133313.1 LOC107984709 ENSG00000258531 DCAF5 SLC8A3 ENSG00000259033 ADAM21 SYNJ2BP SYNJ2BP-COX16 DCAF4 AC005280.1 RIOX1 ENSG00000258408 ENSG00000258524 AC005225.2 PTGR2 ENSG00000258653 AC005519.1 SYNDIG1L ACYP1
NEK9 AL049780.2 TMED10 AL691403.2 IFT43 ESRRB LINC01629 LINC02288 SNW1 SLIRP-OT1 AC009396.1 TSHR ENSG00000284959 AL136040.2 SPATA7 PTPN21 EFCAB11 ENSG00000259053 KCNK13 PSMC1 TTC7B-AS2 ENSG00000258446 LINC02287 FAM181A FAM181A-AS1
ASB2 PPP4R4 ENSG00000273259 AL390254.1 GLRX5 SNHG10 SCARNA13 AL133467.2 AL133467.4 TCL1B BDKRB2 ENSG00000258691 ENSG00000258793 AL137786.3 ENSG00000258511 RNU6-91P AL110504.1 CCDC85C MIR6764 AL117190.2 MIR665 ENSG00000225746 AL355836.3 AL118558.3 ENSG00000289482
DYNC1H1 RPL23AP11 CKB PPP1R13B PPP1R13B-DT MIR203A MIR203B ENSG00000289840 MIR4710 AL583722.4 AHNAK2 CDCA4 RPS20P33 CRIP1 TMEM121 IGHA2 IGHEP1 IGHD6-25 IGHD6-6 IGHV4-34 ENSG00000228966 IGHV4-55 IGHV3-72 IGHVIII-82 CHEK2P2
NBEAP4 HERC2P2 ENSG00000276141 ENSG00000290399 TUBGCP5 MKRN3 ATP10A GABRB3 OCA2 ENSG00000248334 GOLGA8M NSMCE3 AC107980.1 AC111152.2 LINC02249 CHRFAM7A WHAMMP4 ENSG00000289083 ENSG00000289397 MTMR10 ENSG00000259720 OTUD7A ENSG00000259287 AVEN EMC7
PGBD4 GOLGA8A ENSG00000259917 ENSG00000261559 GJD2 GJD2-DT ENSG00000288808 FSIP1 LOC105370941 SRP14 SRP14-DT ENSG00000259409 ENSG00000137843 AC020658.5 CHST14 KNL1 RMDN3 DNAJC17 ZFYVE19 SPINT1 SPINT1-AS1 EXD1 CHP1 TYRO3 PLA2G4D
VPS39 ENSG00000261002 CAPN3 CDAN1 ENSG00000246283 RNU6-554P ENSG00000262560 SERINC4 HYPK B2M PATL2 SORD2P SORD AC051619.7 AFG2B ENSG00000179362 SLC12A1 MYEF2 CTXN2 ENSG00000259700 SHC4 EID1 RNU6-94P AC020891.1 TMOD2
LEO1 GNB5 ENSG00000259577 PIGB PIGBOS1 CCPG1 PIERCE2 LINC00926 LINC01413 ENSG00000260870 CGNL1 AC018904.2 ENSG00000259750 DDX18P2 FOXB1 ENSG00000289162 AC009654.1 ENSG00000259675 C2CD4A C2CD4B ENSG00000259498 CA12 HERC1 DAPK2 PCLAF
ENSG00000259316 TRIP4 ENSG00000259635 CILP HACD3 SLC24A1 INTS14 ENSG00000289992 MIR4311 DIS3L DIS3L-AS1 SNAPC5 MIR4512 SMAD6 SMAD3 AAGAB IQCH CALML4 ITGA11 MIR4312 EWSAT1 LINC02205 LINC02204 THAP10 ENSG00000260173
LOC646665 LOC100420930 ENSG00000260469 LOXL1 ENSG00000277718 UBL7 UBL7-DT CPLX3 ENSG00000260483 PRMT2IP AC113208.5 ENSG00000260104 ENSG00000275645 MIR631 AC019294.3 MIR4313 NRG4 HMG20A ENSG00000280359 AC104758.2 ACSBG1 CRABP1 HYKK CHRNA5 CHRNA3
LOC646938 RASGRF1-AS1 TMED3 MTHFS AC015871.7 FAH ABHD17C MESD CFAP161 STARD5 LOC105370921 AC103858.2 ENSG00000259692 MEX3B GOLGA6L9 SNHG21 AC105339.6 WHAMM TM6SF1 AC024270.5 BNC1 ADAMTSL3 ENSG00000259404 ENSG00000259609 ENSG00000291062
UBE2Q2P11 ENSG00000259774 ZSCAN2 AC012291.2 ENSG00000291212 AC021739.5 KLHL25 AGBL1 ENSG00000261077 AGBL1-AS1 LINC01586 ACAN HAPLN3 ENSG00000260123 FANCI WDR93 PEX11A MESP2 IDH2 ENSG00000259685 RN7SL346P ENSG00000270322 AC091167.5 ZNF774 BLM
ENSG00000258384 ENSG00000258741 ENSG00000288872 ENSG00000288991 FAM149B1P1 LINC02253 IGF1R SYNM ENSG00000259475 TTC23 LRRC28 ENSG00000279846 MEF2A RN7SL484P ENSG00000259655 CERS3 PCSK6 PCSK6-AS1 ENSG00000259236 AC140725.1 MIR1302-10 WASIR2 HBAP1 HBA2 ENSG00000290038
ENSG00000206168 ARHGDIG PDIA2 DECR2 AL023881.1 CAPN15 ENSG00000277142 PRR35 METTL26 MCRIP2 ENSG00000228201 WDR90 JMJD8 FBXL16 ENSG00000279255 METRN LOC124903619 AC009041.4 SSTR5 C1QTNF8 PRSS29P PERCC1 AL031710.2 HS3ST6 SNORA10
SNORA64 NPW AC009065.3 BRICD5 E4F1 AC009065.1 RPS16P7 ABCA3 ABCA17P NTN3 TBC1D24 AC106820.4 CEMP1 PDPK1 ENSG00000279162 PRSS21 PRSS30P PRSS22 AC003965.2 FLYWCH1 FLYWCH1-AS1 GREP1 CLDN9 BICDL2 LOC100128770
RNU1-125P AC108134.3 ZSCAN10 OR1F1 LINC00921 ENSG00000290183 TIGD7 NLRC3 CREBBP TFAP4 DNAJA3 UBALD1 MGRN1 RN7SL850P DNAAF8 ANKS3 LOC124903639 MTCO3P24 MTND4LP24 ENSG00000262322 MTND3P13 AC007220.2 SOCS1 ENSG00000260488 ENSG00000259899
AC109597.2 SHISA9 BFAR AC138932.5 ENSG00000291273 MIR6511A2 XYLT1 PKD1P5 AC126755.3 MIR3180-3 ENSG00000290383 RPS15A TMC7 ENSG00000260430 LOC124903658 TMC5-AS1 ACSM5 THUMPD1 ENSG00000169246 AC005632.6 RRN3P1 PDZD9 SCNN1G PALB2 DCTN5
PLK1 PRKCB LINC01567 ARHGAP17 ENSG00000260714 HS3ST4 IL4R AC106739.1 NPIPB7 MIR6862-2 ENSG00000252461 CD19 AC109460.1 LOC101928188 AC009093.6 AC009133.2 CDIPT CDIPTOSP AC120114.2 ALDOA AC093512.1 GDPD3 CORO1A MYL11 ENSG00000260678
RNU6-416P ENSG00000280211 ENSG00000260082 MIR762HG MIR4519 AC135048.2 ENSG00000279196 TGFB1I1 ENSG00000280132 KRABD5 LOC100419016 AC023824.1 LOC112268173 ENSG00000282946 NETO2 ENSG00000260281 RNA5SP425 N4BP1 ENSG00000289119 ENSG00000287469 MRPS21P8 ACTG1P16 HEATR3 ENSG00000259843 BRD7
AC007493.2 NKD1 ENSG00000280392 AC018553.2 IRX5 CES5A OGFOD1 NUDT21 BBS2 MT1X ENSG00000259827 ENSG00000279019 ARL2BP PLLP AC018552.3 AC092118.2 CSNK2A2 CFAP263 SETD6 ENSG00000289004 CNOT1 BEAN1-AS1 CMTM4 TERB1 NAE1
CA7 B3GNT9 E2F4 ELMO3 FHOD1 AC027682.4 TSNAXIP1 RANBP10 THAP11 PSKH1 DUS2 NFATC3 ESRP2 RNU4-30P RNA5SP429 TANGO6 SNTB2 VPS4A NIP7 COG8 TERF2 NOB1 EXOSC6 AARS1 DDX19B
ENSG00000260537 DDX19A FCSK ENSG00000279412 CALB2 CHST4 AP1G1 ENSG00000261227 AC009120.4 RFWD3 TMPOP2 ENSG00000240338 TMEM170A ENSG00000261717 AC009163.6 TMEM231 AC025287.2 ADAT1 KARS1 ENSG00000166848 MON1B VAT1L ENSG00000279129 DYNLRB2 ENSG00000259867
ENSG00000260213 C16orf46 ENSG00000245059 PKD1L2 AC099524.1 ENSG00000261235 AC009063.3 SLC38A8 HSDL1 DNAAF1 WFDC1 LINC00311 GINS2 CLMB COX4I1 EMC8 ENSG00000279907 AC135012.2 MTHFSD FLJ30679 FOXC2 ENSG00000280419 C16orf95 C16orf95-DT AC126696.1
SLC7A5-AS1 MIR5189 IL17C SNAI3 AC138028.6 AC138028.5 ENSG00000205018 ENSG00000261226 SLC22A31 ZNF778 ZNF778-DT CDK10 LINC02166 PRDM7 AC133919.2 GLOD4 MRM3 LOC101927727 ENSG00000263017 ENSG00000235361 PITPNA RN7SL105P SCARF1 PRPF8 AC130343.2
TLCD2 MIR22HG SERPINF1 AC099684.3 ENSG00000263050 MIR212 MIR132 MIR6776 ENSG00000261848 TRPV1 CTNS SHPK ENSG00000262304 P2RX5 P2RX5-TAX1BP3 ZZEF1 CYB5D2 MYBBP1A GGT6 SMTNL2 ALOX15 MED11 AC091153.4 GLTPD2 PLD2
ENSG00000230201 RNF167 SLC25A11 ENSG00000262678 TXNDC17 KIAA0753 LOC122526780 AC004706.1 MIR4520-1 MIR4520-2 XAF1 TEKT1 BACC1 ASGR1 GABARAP ENSG00000279641 YBX2 ENSG00000224647 TMEM256 ENSG00000262481 ENSG00000272884 SLC35G6 ENSG00000277957 FXR2 KCNAB3
ENSG00000262730 ENSG00000275011 ENSG00000214999 ENSG00000263620 BORCS6 ENSG00000279152 ENSG00000271002 ARHGEF15 KRABD2 AC135178.4 ENSG00000279542 PIRT ENSG00000284876 RNU6-1065P ZNF18 ENSG00000289910 MYOCD ENSG00000230647 LOC124903931 ENSG00000279660 TEKT3 TVP23C TVP23C-CDRT4 ZNF286A ENSG00000255104
ADORA2B TTC19 ZSWIM7 NCOR1 PIGL CENPV ENSG00000239203 ENSG00000277108 ZNF287 USP32P1 ENSG00000290979 AC055811.1 COPS3 NT5M RNU6-468P MIR6777 SREBF1 FLII KRT16P4 FOXO3B ZNF286B AC124066.1 RPL17P43 SLC47A1P1 MTND2P12
NOS2P3 KRT16P5 ENSG00000291197 ENSG00000265916 ENSG00000233098 CCDC144NL AC087393.2 DHRS7B NATD1 MTCYBP13 MTND6P35 ENSG00000275480 ENSG00000264431 LINC03146 KSR1 LOC124900393 ENSG00000266190 PYY2 ENSG00000263788 AC061975.4 UNC119 SPAG5 ENSG00000227543 RPL23A SNORD42B
AC024267.3 ABHD15 TP53I13 ENSG00000290082 AC104564.4 CORO6 AC104564.2 AC104564.5 ATAD5 TEFM ADAP2 MIR4724 MIR193A AC004253.2 SUZ12 SH3GL1P1 ENSG00000264164 ENSG00000265574 ENSG00000277511 ENSG00000265293 C17orf75 CDK5R1 AC079336.3 TMEM98 CCL2
CCL8 TMEM132E TMEM132E-DT CCT6B ZNF830 RAD51D SLFN12L CCL5-AS1 CCL4 ZNHIT3 LHX1-DT AC243654.3 TADA2A MIR4734 AC006449.6 MLLT6 AC006449.2 RNA5SP440 LOC100287808 LASP1 AC006441.3 MED1 CDK12 MIEN1 ZPBP2
GSDMB MIR6884 CDC6 ENSG00000278918 IGFBP4 ENSG00000279775 SMARCE1 AC073508.3 KRT10-AS1 ENSG00000234477 KRTAP3-3 KRTAP17-1 KRT17 KRT42P RNA5SP442 AC125257.1 KLHL11 ODAD4 RAB5C ENSG00000267261 ENSG00000267658 HCRT GHDC AC099811.5 STAT5A
HSD17B1P1 PLEKHH3 RAMP2 RAMP2-AS1 LINC00671 AARSD1 IFI35 NBR1 ENSG00000267002 ENSG00000267340 LOC124904138 DHX8 HROB ASB16 ATXN7L3-AS1 AC003102.1 ENSG00000288877 RNU6-453P SLC25A39 LOC124904009 AC003043.1 KIF18B ENSG00000267334 C1QL1 PLCD3
ACBD4 FMNL1 ENSG00000267121 SPATA32 ENSG00000264070 ARL17B AC040934.1 ENSG00000228782 ENSG00000291120 KPNB1-DT OSBPL7 PNPO ENSG00000234494 CDK5RAP3 AC018521.4 HOXB6 HOXB-AS4 IGF2BP1 AC091133.3 ENSG00000251461 ABI3 GNGT2 SPOP SLC35B1 AC015795.1
AC027801.1 DLX4 AC009720.1 AC002401.3 SAMD14 AC021491.3 AC005920.1 AC005920.3 AC005823.2 TMEM100 NOG ENSG00000286732 LOC101927557 MSI2-AS1 ENSG00000264914 AC015813.4 SRSF1 ENSG00000266086 ENSG00000279069 ENSG00000229590 RNF43 ENSG00000285897 SEPTIN4-AS1 RNVU1-34 SMG8
GDPD1 TUBD1 RPS6KB1 TBX2 AC005746.2 LINC02875 ENSG00000239809 TLK2 RNU6-288P ENSG00000279369 PSMC5 FTSJ3 CD79B ENSG00000285947 SNORD104 SNHG25 SNORA50C ENSG00000281311 RPL31P57 ENSG00000271779 PLEKHM1P1 AC006947.1 AC005332.5 WIPI1 ABCA9-AS1
MAP2K6 ENSG00000267653 AC125421.1 TTYH2 KIF19 RAB37 NHERF1 ENSG00000266036 MIR3615 GRIN2C MRPL58 SLC16A5 JPT1 SUMO2 SLC25A19 MIR3678 MYO15B SAP30BP-AS1 UNK MIR4738 RNF157 UBALD2 SNORD1B AC015802.1 LOC122455342
RNU6-97P MGAT5B AC068594.1 AC111182.1 ENSG00000283914 PGS1 SCAT1 CYTH1 ENGASE MIR4739 LINC02078 AC100791.1 LOC124904072 GAA CARD14 ENDOV RNF213-AS1 ENSG00000279273 RPTOR ENSG00000289764 LOC400627 CHMP6 MIR3065 MIR338 MIR1250
TEPSIN NDUFAF8 AC027601.4 AC110285.4 PDE6G AC139530.1 ENSG00000262660 MRPL12 GCGR P4HB PYCR1 AC145207.1 AC132872.2 CSNK1D AC132872.1 LINC01970 HEXD OGFOD3 ENSG00000279066 ENSG00000279744 FOXK2 RAB40B ENSG00000289945 ZNF750 USP14
COLEC12 TYMS ENSG00000176912 AP001178.1 ADCYAP1 ENSG00000177337 DLGAP1-AS6 DLGAP1 AKAIN1 ENSG00000285575 L3MBTL4 GACAT2 ANKRD12 NDUFV2-AS1 AP005432.2 RAB31 LINC01254 PIEZO2 GNAL MPPE1 AP001269.4 IMPA2 ENSG00000266955 TUBB6 SPIRE1
CEP76 C18orf15 AP005131.2 MC5R AP005121.2 GREB1L-DT ESCO1 SNRPD1 MIB1 RBBP8 AC090912.1 MIR4741 RIOK3 TTC39C-AS1 CABYR IMPACT AQP4 DSC2 ENSG00000265888 AC021549.1 B4GALT6 AC017100.1 AC104985.1 AC104985.2 ZNF397
ENSG00000279074 INO80C ENSG00000267140 ENSG00000289891 GALNT1 TPGS2 KIAA1328 CELF4 LINC01902 SYT4 MIR4319 EPG5 PSTPIP2 HDHD2 IER3IP1 ENSG00000267228 ENSG00000287673 DYM C18orf32 AC100778.3 MIR1539 RPL17-C18orf32 RPL17 SNORD58B ACAA2
SCARNA17 ENSG00000252139 ENSG00000267322 CXXC1 SKA1 ENSG00000267713 MRO ME2 ELAC1 ENSG00000267699 DCC AC016383.1 CDH20 AC105094.2 TNFRSF11A AC022726.2 HMSD DSEL DSEL-AS1 DOK6 CD226 RN7SL795P CBLN2 DIPK1C AC015819.1
ZNF516 ZNF516-DT ZNF236 ZNF236-DT ENSG00000265261 AC123786.3 SALL3 ENSG00000263146 ENSG00000267287 CTDP1-DT AC068473.5 KCNG2 HSBP1L1 MIER2 ENSG00000267036 POLRMT AC004156.1 PALM MED16 RNU6-9 ARID3A WDR18 GPX4 STK11 ATP5F1D
MIDN PWWP3A NDUFS7 ENSG00000267317 MEX3D BTBD2 AMH JSRP1 TMPRSS9 TIMM13 LMNB2 GADD45B GNG7 AC006538.4 AC006538.1 SLC39A3 ENSG00000267001 SGTA ZNF554 ENSG00000288906 GNA11 KF456478.1 GNA15 GNA15-DT CELF5
SMIM24 FZR1 GIPC3 APBA3 ATCAY ANKRD24 SH3GL1 CHAF1A AC011498.2 HDGFL2 AC011498.1 AC005523.2 TICAM1 TINCR CATSPERD LONP1 PRR22 ENSG00000267157 NDUFA11 VMAC ENSG00000267314 ENSG00000267740 MLLT1 ACER1 ALKBH7
PSPN GTF2F1 ENSG00000214347 MIR6790 ENSG00000275234 CD70 AC008760.2 ZNF358 MCOLN1 MCEMP1 MAP2K7 AC010336.1 TGFBR3L ENSG00000268149 CD320 ENSG00000167774 RPS28 NDUFA7 ENSG00000279426 ACTL9 ZNF266 ENSG00000287275 COL5A3 SHFL EIF3G
ICAM4 CDC37 MIR1181 RNU7-140P MIR1238 ILF3-DT SMARCA4 LDLR TSPAN16 TMEM205 SWSAP1 AC024575.1 EPOR RN7SL833P CNN1 ENSG00000249840 ZNF833P ENSG00000289985 ZNF823 ZNF440 ENSG00000286098 ZNF44 ZNF563 ZNF709 ENSG00000269755
WDR83OS ENSG00000269590 AC018761.4 AC010422.2 GNG14 FBXW9 TRIR GET3 KLF1 MIR6515 RAD23A GADD45GIP1 LYL1 TRMT1 YJU2B LOC124904642 AC011509.2 ENSG00000267147 AC008569.1 DDX39A NDUFB7 ENSG00000270802 RASAL3 CLEC4OP ENSG00000288618
CYP4F11 FAM32A AP1M1 AC020911.3 ENSG00000289333 EPS15L1 ENSG00000289330 CHERP AC008764.6 ENSG00000279748 BABAM1 ENSG00000269307 SLC27A1 UNC13A AC008761.1 FCHO1 RPS18P13 RAB3A ENSG00000241464 LSM4 SSBP4 AC010335.1 ENSG00000268938 AC005387.2 KXD1
AC092067.1 TSSK6 NDUFA13 ENSG00000258674 ATP13A1 ENSG00000266904 ZNF56P AC010300.1 ZNF91 LINC00662 LINC02987 ENSG00000267630 AC093074.1 ENSG00000283403 LOC100420587 UQCRFS1 UQCRFS1-DT PLEKHF1 PDCD5 ENSG00000267557 CEBPG ENSG00000277013 ENSG00000289539 AC016587.1 GRAMD1A
ENSG00000269303 LOC124904701 ENSG00000221857 FXYD1 ENSG00000279619 FAM187B USF2 ENSG00000268222 ENSG00000288731 ENSG00000289246 SBSN HAUS5 HAUS5-DT RBM42 IGFLR1 LIN37 ARHGAP33 KIRREL2 LRFN3 ENSG00000267786 THAP8 ZNF566 ZNF566-AS1 ZNF529 ZNF529-AS1
ZNF585B ZNF527 ZNF781 ZNF573 ENSG00000267422 ENSG00000291089 AC011465.1 AC011479.3 PPP1R14A SPINT2 C19orf33 ECH1 SIRT2 NFKBIB SARS2 MRPS12 MIR4530 PLEKHG2 DLL3 ENSG00000269188 ENSG00000269519 ENSG00000268153 LOC100129935 ZNF780B ZNF780A
AC005614.1 ENSG00000269749 SERTAD3 RAB4B ENSG00000171570 CYP2T1P RN7SL718P B9D2 DMAC2 AC243960.3 ENSG00000289298 ATP1A3 ENSG00000285505 POU2F2 ENSG00000254887 MIR4323 ENSG00000288671 ERF ENSG00000268643 MIR8077 ENSG00000230558 PSG6 PSG4 CD177 LYPD5
